# abolished maltase activity

Organism: Schizosaccharomyces pombe
Source: PomBase single-locus phenotype annotations

A molecular function phenotype in which maltase activity is absent.

Genes whose perturbation gives this phenotype (1):
- agl1 (maltose alpha-glucosidase Agl1): agl1-D647E (amino_acid_mutation, Not assayed or wild type, Enzyme assay data) PMID:11298744; agl1-D647N (amino_acid_mutation, Not assayed or wild type, Enzyme assay data) PMID:11298744; agl1-D647A (amino_acid_mutation, Not assayed or wild type, Enzyme assay data) PMID:11298744; 5 more

Identifier: FYPO:0001206
Synonyms: maltase activity abolished
Parent terms: is a abnormal maltase activity; is a abolished alpha-glucosidase activity
